# miR-283-5p

Organism: Drosophila melanogaster
Source: TargetScan Fly 7.2
Method: predicted from conserved seed matches in 3' UTRs; 8mer sites are usually the strongest, then 7mer-m8 and 7mer-A1

Predicted targets whose best site is 7mer-a1 (85):
- AdamTS-A (ADAM metallopeptidase with thrombospondin type 1 motif A)
- alphaSnap (alpha Soluble NSF attachment protein)
- AP-2alpha (Adaptor Protein complex 2, alpha subunit)
- axo (axotactin)
- beta4GalNAcTA (beta1,4-N-acetylgalactosaminyltransferase A)
- bgm (bubblegum)
- bif (bifocal)
- Cad87A (Cadherin 87A)
- Cbp20 (cap binding protein 20)
- CG10413 (uncharacterized protein)
- CG10979 (uncharacterized protein)
- CG12299 (uncharacterized protein)
- CG12605 (uncharacterized protein)
- CG12912 (uncharacterized protein)
- CG13344 (uncharacterized protein)
- CG13784 (uncharacterized protein)
- CG15431 (uncharacterized protein)
- CG16700 (uncharacterized protein)
- CG17931 (uncharacterized protein)
- CG33695 (uncharacterized protein)
- CG3655 (uncharacterized protein)
- CG42446 (uncharacterized protein)
- CG42450 (uncharacterized protein)
- CG42638 (uncharacterized protein)
- CG43739 (uncharacterized protein)
- CG46319 (uncharacterized protein)
- CG46321 (uncharacterized protein)
- CG4839 (uncharacterized protein)
- CG5089 (uncharacterized protein)
- CG5326 (uncharacterized protein)
- CG5397 (uncharacterized protein)
- CG8369 (uncharacterized protein)
- CG8837 (uncharacterized protein)
- Ctr1A (Copper transporter 1A)
- D12 (D12)
- dao (down and out)
- dlg1 (discs large 1)
- dnr1 (defense repressor 1)
- drd (drop dead)
- drk (downstream of receptor kinase)
- eIF3j (eukaryotic translation initiation factor 3 subunit j)
- FASN1 (Fatty acid synthase 1)
- hbs (hibris)
- hwt (heavyweight)
- Kank (kank)
- kek1 (kekkon 1)
- Klp10A (Kinesin-like protein at 10A)
- lig (lingerer)
- lin-28 (lin-28)
- LPCAT (Lysophosphatidylcholine acyltransferase)
- lva (lava lamp)
- MFS14 (Major Facilitator Superfamily Transporter 14)
- Mmp1 (Matrix metalloproteinase 1)
- nuf (nuclear fallout)
- numb (numb)
- olf413 (olf413)
- para (paralytic)
- pcx (pecanex)
- Pdha (Pyruvate dehydrogenase E1 alpha subunit)
- Pgant7 (Polypeptide N-Acetylgalactosaminyltransferase 7)
- pins (partner of inscuteable)
- PIP5K59B (Phosphatidylinositol 4-phosphate 5-kinase 59B)
- Pkc98E (Protein C kinase 98E)
- pod1 (pod1 coronin)
- Pp2B-14D (Protein phosphatase 2B at 14D)
- puf (puffyeye)
- RN-tre (Related to the N terminus of tre oncogene)
- rno (rhinoceros)
- Sfmbt (Scm-related gene containing four mbt domains)
- Sik2 (Salt-inducible kinase 2)
- Socs36E (Suppressor of cytokine signaling at 36E)
- spoon (spoonbill)
- ssx (sister-of-Sex-lethal)
- Syt12 (Synaptotagmin 12)
- tai (taiman)
- Tcs4 (Threonyl-carbamoyl synthesis 4)
- Tet (Ten-Eleven Translocation (TET) family protein)
- Traf6 (TNF-receptor-associated factor 6)
- Trf4-1 (Topoisomerase related function 4-1)
- Trpml (Transient receptor potential cation channel, mucolipin)
- Upf2 (Upf2)
- Vrp1 (Verprolin 1)
- yata (yata)
- Zcchc7 (Zinc finger CCHC-type containing 7)
- zld (zelda)

Predicted targets whose best site is 7mer-m8 (226):
5-HT7, Abl, Ac3, Acer, Ack-like, Afti, Akt, AP-2mu, Appl, b6, Bacc, be, bol, brp, bru3, Btk, bun, cbt, CCKLR-17D1, CG10005, CG10345, CG10512, CG1105, CG11883, CG12075,
CG12091, CG12206, CG12290, CG12531, CG1317, CG13255, CG13796, CG14015, CG14621, CG14982, CG15160, CG15673, CG1578, CG1640, CG16779, CG17167, CG17364, CG1902, CG2121, CG30015, CG30148, CG31100, CG31523, CG31635, CG31886,
CG32085, CG32204, CG32447, CG33125, CG33144, CG33229, CG33307, CG3358, CG33639, CG34126, CG3625, CG3626, CG4115, CG42674, CG42747, CG43066, CG43072, CG43102, CG43110, CG43759, CG43814, CG4404, CG5466, CG5835, CG5890,
CG5973, CG6325, CG7029, CG7222, CG7379, CG7453, CG7564, CG7632, CG7888, CG9171, CG9231, CG9536, CG9701, CG9813, CG9919, Cka, CkIIbeta, comm2, corto, cpo, Cyp49a1, Cyt-b5, Dad, dcma, dco,
disco, dnt, Doc3, Dp1, dysc, Eaf, eas, eEF1gamma, eIF4H1, Eip63F-1, Eip74EF, elav, eyg, eys, Fas1, fdl, fend, fj, Frq1, Fur2, fus, GAPcenA, GLS, Glut4EF, Gprk2,
grnd, haf, heca, hfw, hig, HLH4C, Hs3st-B, Hsepi, hth, hts, Iru, JhI-21, jvl, kay, kdn, kis, Lgr3, Lim3, lqf, luna, mab-21, mam, mask, mbl, Mctp,
Megf8, Meltrin, Men-b, Menl-1, Mhc, Mkrn1, MRP, msi, mst, mtd, muc, Myo95E, nAChRalpha6, NaCP60E, Nct, Nin, Octbeta3R, ohgt, Oli, oys, p130CAS, Pax, Pde6, peg, Pex11c,
Pgant3, pgc, pHCl-1, pio, Pkc53E, Pli, PolZ1, Ppa, pros, Psi, Pten, qless, Rab9, Rbcn-3B, rdgB, REPTOR, Rgl, RhoGAP18B, RhoGAPp190, Rift, RYBP, S-Lap7, Ser, sff, sigmar,
Sirt1, SKIP, slif, SMSr, Snx27, Socs44A, SrpRbeta, Stat92E, Su(Tpl), Su(z)2, Taf7, tap, Timp, tnc, Tnpo, Tollo, trio, twit, Ubr1, Ugalt, Ugt36D1, ValRS, Vha100-2, wkd, Ythdf,
Zip99C

Predicted targets whose best site is 8mer (138):
- Abd-B (Abdominal B)
- Ac76E (Adenylyl cyclase 76E)
- Ace (Acetylcholine esterase)
- alpha-Cat (alpha Catenin)
- alpha-Man-Ia (alpha-Mannosidase class I a)
- alpha-Man-IIa (alpha-Mannosidase class II a)
- AP-1sigma (Adaptor Protein complex 1, sigma subunit)
- Asap (ArfGAP with SH3 domain, ankyrin repeat and PH domain)
- Atf3 (Activating transcription factor 3)
- Atg13 (Autophagy-related 13)
- Axn (Axin)
- Bicra (BRD4 interacting chromatin remodeling complex associated protein)
- bip1 (bip1)
- cac (cacophony)
- CASK (CASK)
- Cerk (Ceramide kinase)
- CG10151 (uncharacterized protein)
- CG10338 (uncharacterized protein)
- CG11593 (uncharacterized protein)
- CG11811 (uncharacterized protein)
- CG13101 (uncharacterized protein)
- CG13287 (uncharacterized protein)
- CG13760 (uncharacterized protein)
- CG13917 (uncharacterized protein)
- CG13926 (uncharacterized protein)
- CG14195 (uncharacterized protein)
- CG14495 (uncharacterized protein)
- CG14562 (uncharacterized protein)
- CG15412 (uncharacterized protein)
- CG15676 (uncharacterized protein)
- CG17724 (uncharacterized protein)
- CG17834 (uncharacterized protein)
- CG3008 (uncharacterized protein)
- CG30392 (uncharacterized protein)
- CG31663 (uncharacterized protein)
- CG32432 (uncharacterized protein)
- CG32532 (uncharacterized protein)
- CG32683 (uncharacterized protein)
- CG33722 (uncharacterized protein)
- CG3638 (uncharacterized protein)
- CG43322 (uncharacterized protein)
- CG43867 (uncharacterized protein)
- CG43901 (uncharacterized protein)
- CG4615 (uncharacterized protein)
- CG46310 (uncharacterized protein)
- CG46320 (uncharacterized protein)
- CG4911 (uncharacterized protein)
- CG5214 (uncharacterized protein)
- CG5282 (uncharacterized protein)
- CG5439 (uncharacterized protein)
- CG6707 (uncharacterized protein)
- CG6865 (uncharacterized protein)
- CG7369 (uncharacterized protein)
- CG8500 (uncharacterized protein)
- CG8785 (uncharacterized protein)
- CG9121 (uncharacterized protein)
- CG9265 (uncharacterized protein)
- CG9328 (uncharacterized protein)
- chrb (charybde)
- COX5BL (Cytochrome c oxidase subunit 5B-like)
- Cpr11A (Cuticular protein 11A)
- crm (cramped)
- cu (curled)
- CysRS (Cysteinyl-tRNA synthetase)
- Dgk (Diacyl glycerol kinase)
- Doc2 (Dorsocross2)
- dtn (detonator)
- erm (earmuff)
- Evi5 (Ecotropic viral integration site 5)
- Fs(2)Ket (Female sterile (2) Ketel)
- gish (gilgamesh)
- Gs2 (Glutamine synthetase 2)
- homer (homer)
- Hs3st-A (Heparan sulfate 3-O sulfotransferase-A)
- Irk1 (Inwardly rectifying potassium channel 1)
- jef (jet fuel)
- klg (klingon)
- l(1)G0469 (lethal (1) G0469)
- Larp4B (La-related protein 4B)
- lbk (lambik)
- lilli (lilliputian)
- Lsd-2 (Lipid storage droplet-2)
- m-cup (mann-cup)
- mbc (myoblast city)
- mbf1 (multiprotein bridging factor 1)
- mei-P26 (meiotic P26)
- MKP-4 (MAPK Phosphatase 4)
- Mmp2 (Matrix metalloproteinase 2)
- Mpcp2 (Mitochondrial phosphate carrier protein 2)
- Msh6 (Msh6)
- msn (misshapen)
- mv (mauve)
- myd (mayday)
- NaPi-III (Na[+]-dependent inorganic phosphate cotransporter type III)
- NetB (Netrin-B)
- Pak3 (Pak3)
- Patronin (patronin)
- pen-2 (presenilin enhancer)
- PGRP-LC (Peptidoglycan recognition protein LC)
- PHDP (Putative homeodomain protein)
- Pino (Pinocchio)
- plum (plum)
- pnt (pointed)
- prd1 (pruning defect 1)
- Ptp10D (Protein tyrosine phosphatase 10D)
- pum (pumilio)
- Rab8 (Rab8)
- rdgA (retinal degeneration A)
- Reck (Reversion-inducing-cysteine-rich protein with kazal motifs)
- Reps (RALBP1 associated Eps domain containing)
- salm (spalt major)
- Sec63 (Secretory 63)
- sens-2 (senseless-2)
- Set8 (SET domain containing 8)
- side (sidestep)
- Smurf (SMAD specific E3 ubiquitin protein ligase)
- Spt20 (Spt20)
- srl (spargel)
- ssp3 (short spindle 3)
- su(Hw) (suppressor of Hairy wing)
- tacc (transforming acidic coiled-coil protein)
- Tao (Tao)
- Teh1 (tipE homolog 1)
- tio (tiptop)
- Toll-7 (Toll-7)
- Tom (Twin of m4)
- trv (trivet)
- trx (trithorax)
- Tsf3 (Transferrin 3)
- Ubr3 (Ubr3 ubiquitin ligase)
- Ugt316A1 (UDP-glycosyltransferase family 316 member A1)
- unc-104 (uncoordinated-104)
- Usp1 (Ubiquitin specific protease 1)
- Usp32 (Ubiquitin specific protease 32)
- VAChT (Vesicular acetylcholine transporter)
- Vps13 (Vacuolar protein sorting 13)
- Wdr81 (WD repeat domain 81)
- wtrw (water witch)
